Organism: Homo sapiens
Source: Enrichr library Rare Diseases GeneRIF Gene Lists
Set type: genes associated with a disease
Resource: https://www.ncbi.nlm.nih.gov/gene/about-generif

Genes (335):
TCF12, LPXN, JAK3, ANGPT2, MDM4, HOXA13, DUSP6, ABCB1, ITGB1, NFE2L2, NAT2, ABCG2, CSF2, HIPK2, ADAR, TRAF2, NTRK1, HOXA9, VIM, BCL2L10, STAT3, RGS2, GFI1B, RPL11, CADM1,
MLLT10, MIR17, KDM3B, FYN, MDM2, ETV6, ANGPTL2, G0S2, S100A10, RUNX1, JAK1, FGFR1, TGM2, HIF1A, EZR, GATA2, PPP1R13L, LTB4R, CDKN1B, CD200, RXRA, FIS1, CTNNB1, HCLS1, HRAS,
JARID2, STAT5B, LRSAM1, PIM1, MMP9, SET, CDX2, CCL8, TREM1, MIR19A, PAK1, CEBPE, LILRB2, BCL11A, PTPN6, CEBPA, CBFA2T3, CD44, PML, IFIT3, ATM, TGFB1, ZRSR2, PPARD, BLTP2,
NUP214, RUNX1T1, CDKN1A, CXCR4, PHF23, KITLG, HK3, BMI1, HLA-A, CD28, EGFR, WT1, DDX41, CAMK2G, IGF1R, MIR222, HSP90AA1, HDAC4, UBD, ELOC, NUP98, LGALS2, GNA15, IDH1, RARB,
FLT3, NCOA3, TOP3A, GSTO2, STAT1, TOP1, CD34, FCGR3A, SUZ12, IL10, IL27RA, MTSS1, KRAS, NOD2, LMO2, FOXA2, PTGIR, FGF2, PDCD1, XAGE1A, ABL1, MIR29C, IRF9, PRKAR2B, SYK,
TOP2A, LGALS12, AGTR1, SIRT6, ITGAM, BID, CD99, CARM1, IRF2, PTGER2, HBG1, BCL2, CDC25A, TOPORS, KAT6A, ZNF451, SIRT1, MIR192, MAPK7, GRN, TET2, IL2RA, PDCD7, MTOR, BLNK,
KIT, CCNT2, IL6, CASP3, IL3RA, EGR1, XRCC3, SLC2A1, LIPG, AKT1, MAP3K8, PLCB2, ELOB, LGALS3, RARA, TOP2B, APP, LGALS1, STAT5A, MPL, NRP1, SEPTIN9, PTPN2, HLA-DPB1, ZNF384,
STAT2, ZC3H15, ELANE, HAVCR2, NCOR2, IL2RG, MYH11, NRP2, DNMT3A, BEX2, TP73, MME, LAIR1, LEF1, MYB, MAPK14, NPM1, IMMTP1, GSK3B, KSR1, LCP2, GAB1, PRKAR2A, CDK6, FAS,
NF2, CXCL12, IGFBP2, NFE2, PLK2, GATA1, CLEC7A, XIAP, CAMK4, PIR, MECOM, BCL2L1, KSR2, HES1, INPP4B, NQO1, JAK2, LCN2, SRSF2, DAPK1, NCOA2, ID2, HSPA4, CLEC12A, GNAS,
KMT2D, HOXA4, HLA-C, DEK, U2AF1, CSF1R, HLA-B, CBFB, GADD45A, ITPR2, PTK2B, KLF5, TIMP3, PRAME, AURKA, CYP2D6, CD200R1, AXL, VIP, IL23A, EPB41, NCAM1, MNX1, RMI1, TGFBR1,
GSTM1, HOXA11, PTEN, STAP2, RDH11, CAMLG, TLR2, MCL1, MIR155, PTPN11, NSD1, RIPK3, PSIP1, GLS, LMNA, BIRC5, IDH2, GSTT1, NCOR1, GATA3, BUB1B, H19, KMT2A, NRAS, ASXL1,
TIMP1, CALR, TP53, LYZ, HDAC2, SPRED1, AGPAT2, BDH2, DLX1, SH2B3, MYD88, CAV1, PTPRD, CLC, FGFR2, NR2C1, MYH10, ZBTB16, ASXL2, RPS6KA2, XRCC1, CREBBP, MYC, TGFB2, TERT,
TICAM1, SFRP2, BRD4, EZH2, CYP3A4, IKZF1, EP300, MPO, BLM, DOCK2, MIR221, HBE1, BAALC, VIPR1, CASP6, CSF3R, SEPTIN6, ITGA4, CD300LF, ERG, AURKB, SPI1, CYP3A5, BCR, CTSG,
CD96, CYP2B6, DLX2, NF1, CD244, RAD51, PIK3CA, MMP2, NR2C2, PTPN1

Set: Acute myeloblastic leukemia type 2
